Gene set: intramembranous
Species: Homo sapiens
Database: Harmonizome dataset GeneRIF Biological Term Annotations
Set type: biological term
Association: gene-biological term associations from literature-supported statements describing functions of genes
Measurement: association by literature curation

Genes (15):
APP, AQP1, AQP3, AQP8, AQP9, CD44, NOTCH1, POSTN, PSEN1, PSENEN, RUNX2, SLC28A3, SLC31A1, STC1, STC2
